Midbrain cell, Brain
Homo sapiens, CellMarker 2.0

Papers: Applications of brain organoids in neurodevelopment and neurological diseases. Journal of biomedical science 2021 (PMID 33888112)
Tissue: Brain
Condition: normal

Marker genes (1):
- OTX2 (orthodenticle homeobox 2): review (PMID 33888112)
